GO term: histone H3K27 methyltransferase activity
Species: Arabidopsis thaliana
Database: Gene Ontology annotations
Description: Catalysis of the reaction: S-adenosyl-L-methionine + histone H3 L-lysine (position 27) = S-adenosyl-L-homocysteine + histone H3 N6-methyl-L-lysine (position 27). This reaction is the addition of a methyl group to the lysine residue at position 27 of the histone H3 protein.
Identifier: GO:0046976
Synonyms: histone H3K27 methylase activity; histone lysine N-methyltransferase activity (H3-K27 specific); histone methylase activity (H3-K27 specific); histone methylase activity (H3-K56 specific); histone methyltransferase activity (H3-K27 specific); histone-H3K27 methyltransferase activity
Parent terms: is a protein-lysine N-methyltransferase activity; is a histone H3 methyltransferase activity
Child terms with annotated genes: histone H3K27 trimethyltransferase activity (3); histone H3K27 monomethyltransferase activity (2)
Aspect: molecular function
Evidence codes: IBA biological aspect of ancestor; IDA direct assay; IEA electronic annotation; IMP mutant phenotype

Genes annotated directly (5):
- ATXR5 (TRITHORAX-RELATED PROTEIN 5): enables, IDA PMID:19503079; IMP PMID:35298257
- ATXR6 (TRITHORAX-RELATED PROTEIN 6): enables, IDA PMID:19503079; IMP PMID:35298257
- CLF (SET domain-containing protein): enables, IBA; IEA
- MEA (SET domain-containing protein): enables, IBA
- SWN (SET domain-containing protein): enables, IBA
